# D-serine biosynthetic process

Organism: Dictyostelium discoideum
Source: Gene Ontology annotations
Aspect: biological process
Evidence codes: IBA biological aspect of ancestor; IDA direct assay

The chemical reactions and pathways resulting in the formation of D-serine, the D-enantiomer of serine, i.e. (2R)-2-amino-3-hydroxypropanoic acid. D-serine is often formed by racemization of L-serine.

Genes annotated directly (1):
- srr (serine racemase): involved in, IDA PMID:22311068; IBA

Identifier: GO:0070179
Synonyms: D-serine anabolism; D-serine biosynthesis; D-serine formation; D-serine synthesis
Parent terms: is a amino acid biosynthetic process; is a non-proteinogenic amino acid biosynthetic process
